# positive regulation of Rho protein signal transduction

Organism: Bos taurus
Source: Gene Ontology annotations
Aspect: biological process
Evidence codes: IBA biological aspect of ancestor; IDA direct assay; IEA electronic annotation; ISS sequence or structural similarity

Any process that activates or increases the frequency, rate or extent of Rho protein signal transduction.

Genes annotated directly (8):
- ABRA (actin binding Rho activating protein): involved in, IEA; IBA
- ARHGEF3 (Rho guanine nucleotide exchange factor 3): involved in, IBA
- COL3A1 (collagen type III alpha 1 chain): involved in, ISS
- F2R (coagulation factor II thrombin receptor): involved in, ISS; IEA
- F2RL1 (F2R like trypsin receptor 1): involved in, IBA; IEA; ISS
- INS (insulin): involved in, IDA (has input UniProtKB:E1BC59) PMID:17459944
- ITSN2 (intersectin 2): involved in, IBA
- LPAR1 (lysophosphatidic acid receptor 1): involved in, ISS

Genes annotated directly: involved in, IEA (11):
ADGRG1, APOA1, ARHGEF10, ARHGEF15, ERBB2, F11R, FXR1, GPR4, GPR55, PLXNB1, SEMA4D

Identifier: GO:0035025
Synonyms: up regulation of Rho protein signal transduction; up-regulation of Rho protein signal transduction; upregulation of Rho protein signal transduction
Parent terms: is a regulation of Rho protein signal transduction; is a positive regulation of small GTPase mediated signal transduction
Regulates: positively regulates Rho protein signal transduction
